microRNA set: RCN3
Species: Homo sapiens
Database: miEAA, miRTarBase mature

microRNAs (1):
hsa-miR-92a-3p
